microRNA set: negative regulation of transforming growth factor beta1 production (GO:0032911)
Species: Mus musculus
Database: miEAA, GO Annotations indirect mature

microRNAs (13):
- mmu-miR-3102-5p
- mmu-miR-19b-3p
- mmu-miR-149-5p
- mmu-miR-1264-3p
- mmu-miR-181a-5p
- mmu-miR-340-5p
- mmu-miR-466i-5p
- mmu-miR-466l-5p
- mmu-miR-466k
- mmu-miR-142a-3p
- mmu-miR-124-3p
- mmu-miR-9-5p
- mmu-miR-466d-5p
